Organism: Sus scrofa
Source: Gene Ontology annotations
Aspect: biological process
Evidence codes: IEA electronic annotation

Genes annotated directly (1):
- STX2 (syntaxin 2): involved in, IEA

Further genes annotated to more specific terms (60):
- ABCA12 (ATP binding cassette subfamily A member 12)
- ADAM7 (ADAM metallopeptidase domain 7)
- AMOTL2 (angiomotin like 2)
- ATF4 (activating transcription factor 4)
- BFSP1 (beaded filament structural protein 1)
- BMP6 (bone morphogenetic protein 6)
- CCDC88C (coiled-coil domain containing 88C)
- CDH2 (cadherin 2)
- CDH5 (cadherin 5)
- CDK6 (cyclin dependent kinase 6)
- CDSN (corneodesmosin)
- COL18A1 (collagen type XVIII alpha 1 chain)
- CUL3 (cullin 3)
- DLL1 (delta like canonical Notch ligand 1)
- DSP (desmoplakin)
- EPHA2 (EPH receptor A2)
- EXPH5 (exophilin 5)
- EZR (ezrin)
- F11R (F11 receptor)
- F2RL1 (F2R like trypsin receptor 1)
- FOXJ1 (forkhead box J1)
- HPSE (heparanase)
- ICAM1 (intercellular adhesion molecule 1)
- IFT22 (intraflagellar transport 22)
- IL6ST (interleukin 6 cytokine family signal transducer)
- JAG1 (jagged canonical Notch ligand 1)
- KCTD10 (potassium channel tetramerization domain containing 10)
- KDF1 (keratinocyte differentiation factor 1)
- LUZP1 (leucine zipper protein 1)
- MET (MET proto-oncogene, receptor tyrosine kinase)
- MYO1E (myosin IE)
- NOTCH1 (notch receptor 1)
- NPHS1 (NPHS1 adhesion molecule, nephrin)
- NPHS2 (NPHS2 stomatin family member, podocin)
- PAX6 (paired box 6)
- PDE2A (phosphodiesterase 2A)
- PECAM1 (platelet and endothelial cell adhesion molecule 1)
- POF1B (POF1B actin binding protein)
- PPP1R16B (protein phosphatase 1 regulatory subunit 16B)
- PROX1 (prospero homeobox 1)
- PROX2 (prospero homeobox 2)
- RAB25 (RAB25, member RAS oncogene family)
- RAP1A (RAP1A, member of RAS oncogene family)
- RAP2C (RAP2C, member of RAS oncogene family)
- RAPGEF2 (Rap guanine nucleotide exchange factor 2)
- RAPGEF3 (Rap guanine nucleotide exchange factor 3)
- RFX3 (regulatory factor X3)
- ROBO4 (roundabout guidance receptor 4)
- ROS1 (ROS proto-oncogene 1, receptor tyrosine kinase)
- SIPA1L3 (signal induced proliferation associated 1 like 3)
- SIX3 (SIX homeobox 3)
- SOX18 (SRY-box transcription factor 18)
- SPINT2 (serine peptidase inhibitor, Kunitz type 2)
- SRC (SRC proto-oncogene, non-receptor tyrosine kinase)
- TJP1 (tight junction protein 1)
- TJP3 (tight junction protein 3)
- TMEM79 (transmembrane protein 79)
- TMOD1 (tropomodulin 1)
- VSIG1 (V-set and immunoglobulin domain containing 1)
- YAP1 (Yes1 associated transcriptional regulator)

GO term: epithelial cell development
The process whose specific outcome is the progression of an epithelial cell over time, from its formation to the mature structure. An epithelial cell is a cell usually found in a two-dimensional sheet with a free surface.
Identifier: GO:0002064
Parent terms: is a cell development; part of epithelial cell differentiation
Child terms with annotated genes: endothelial cell development (23); columnar/cuboidal epithelial cell development (4); epithelial cell maturation (3); pancreatic A cell development (1); type B pancreatic cell development (5); keratinocyte development (5); epithelial cell morphogenesis (12); lens fiber cell development (6); glomerular mesangial cell development (1); glomerular epithelial cell development (5)
